# BUB1 (BUB1 mitotic checkpoint serine/threonine kinase)

Organism: Homo sapiens
Source: KEA3, The Kinase Library library
Content: substrates predicted from peptide-array kinase motifs

Predicted substrates (828):
WASHC2A, TLN1, MAP1B, TFAP2A, ADRA1A, PPP1R18, PRDM15, CARD11, TRPA1, ZDHHC5, PLK1, NFKB1, SNX8, DOK3, DENND4C, ATN1, SCN5A, MORC3, FHOD1, SHROOM3, TJP1, KLHDC7B, PELP1, PLEC, EGFR,
TCF20, ACSS2, CALCOCO1, FOXP3, PKMYT1, RPS10, HNRNPA0, APBA3, PSMF1, SEMA4C, DRD2, AMOTL2, EMSY, NCAPH, DAPK1, RPL18, NPM1, PPP1R13L, IRAG1, SAMSN1, DONSON, PRRG4, KALRN, DNMT1, NR4A2,
CREBBP, KCNAB2, CABLES2, EIF2AK3, NIFK, SYMPK, ZSWIM8, TRPV1, DYNC1LI2, NCAPH2, CHD8, PREX1, SLTM, MICAL2, POM121C, HDAC7, SIK3, HAUS6, PALLD, DCLRE1C, SLC12A2, PELI1, NTHL1, ITPKB, SMN1,
LRRC61, RAPH1, BYSL, MYCBP2, SNRNP70, ZNF574, ATF2, TRIM7, PCBP2, TMEM238, LIN9, SYNM, ANKIB1, GNA13, ABCB1, PMS1, PRICKLE3, ORAI1, MTA3, TKT, ZZEF1, LARP7, MYOM2, H1-2, RBM12B,
LARP4, ASAP3, NCBP3, PATJ, PTOV1, SCAF1, TKFC, TUBA3E, TK1, UCKL1, ARHGAP10, MYH7, FRY, HTT, PINK1, SRCAP, TMEM94, WDFY3, TCAP, CERK, MST1R, PML, ZC3HAV1, MARK4, WT1,
OAS3, RRAS2, COMMD9, NHSL3, GIPC1, TLR4, TMEM9B, PHF12, CLDN1, NOP56, SYTL1, MED14, RCSD1, BSN, NHEJ1, ALPK3, NDRG1, TCOF1, PFN1, UBN2, TSC22D4, TFPT, GTSE1, ANKRD33B, AR,
DNM2, ANKRD11, PPARGC1A, PSD4, MYO1F, H2AX, PPRC1, MICALL1, WASHC2C, SRPRB, CYP3A4, LATS1, LATS2, RFX5, CHAMP1, GPI, POLL, DCK, LDB1, IMMT, MOV10, FER1L6, LSM14A, H2AC11, VPS37D,
MAST3, MAP1A, RTKN, SRSF11, KSR2, GMNN, PYGO2, CAMSAP1, PTPN22, AHNAK, EDC4, IRF2BPL, OSBP, PCDH1, WNK4, SYNJ1, BAHD1, PJA1, H1-4, CASKIN1, HEXIM1, DBN1, RBM15, PACSIN2, TUBA1C,
CASKIN2, YEATS2, FGD6, KDM2B, CUEDC1, PPP1R12C, PATZ1, FOSL2, SMAP1, PDXDC1, HMGN2, MARK3, PLEKHA6, SF3B1, ARHGEF5, BCL11B, RAB5B, CCDC9B, EVPL, NOTO, CHERP, ABL2, PIKFYVE, RAI1, CLCN7,
ARHGAP35, PLEKHG2, ELF1, EPS15L1, CDKN1C, NAB2, FEN1, DKC1, LYSMD2, EXOSC10, TRPV4, STK39, PCNT, TACC1, HMGN3, KIF3A, CNPY4, SNCAIP, IL2RA, ARHGEF12, BAP1, DDB2, PGBD3, NCF4, NYAP2,
LRRC1, WBP1L, ARHGAP39, LARP1, OBSCN, CASP3, TDRD7, SNAI1, RBM8A, ZZZ3, GATA3, PLEK, SH2B3, SH3PXD2B, METTL14, FBRS, NFATC2IP, UHRF1, MPZ, PTPRN2, MAP3K12, CAPZB, GIGYF2, NSD1, ATXN2L,
HMGN4, ZFP36, INPPL1, SRGAP2, CBLB, ACIN1, CAVIN1, PDIA3, RAD9A, ATAD2B, INTS1, MCRIP1, FAM53C, PPP1R3D, RNF11, H2BC14, RASGRP2, RIPOR2, RECQL4, ARHGAP6, KIF13A, SON, PHLDB1, ATF7-NPFF, RSRC2,
ZMYND8, RARG, PRAM1, CACNA1B, SF3B2, MPG, CD226, TICRR, PKD1, PLEKHA4, CASC3, GMEB1, KHNYN, PPME1, TMIGD2, MTMR12, RPS6KB2, MTARC1, PHF14, TEX2, PARP1, NSRP1, SYNPO2L, STIL, POLA1,
NUCLEOLIN, MICAL3, ENAH, EPB41L4A, AK5, UBR5, DRD3, SRSF7, BAZ1A, SYPL1, ERRFI1, CHD7, RING1, PABIR2, KIAA1671, H2BC3, EPS8L3, MAD1L1, GON4L, S1PR4, NFATC2, GAPDH, CASS4, LENG8, CDKL5,
EGLN2, CDCA5, DGAT1, ADD3, PHF2, TRPC1, TNK1, RPS10-NUDT3, LNX1, DMWD, SPATA2L, NR4A1, WDR4, DTX2, BIN2, CACTIN, TUBGCP6, KSR1, RGS14, CENPA, CPAP, PRKG1, CYP4F3, TAOK1, TMEM192,
XIRP1, ZC3H13, NUSAP1, CDK17, PAXX, H2AC6, ZNF532, TUBA1A, SLC6A15, MYPN, LIN52, CDKN1B, PPP1R12A, BIRC6, GIT1, CDCA2, AFTPH, DHX9, TBXA2R, JPT2, CDK12, PEA15, RASAL3, SIVA1, MACROH2A1,
ZFP36L1, DNM1, NUP153, BTK, NFATC1, CARMIL2, MYH9, CACNB3, CDCA7, KRAS, BRCA1, NOXA1, AKAP12, SMAP2, KDM1A, MBD6, SPTBN2, MRTFA, SATB1, POM121, ODF2, RAB4A, PTTG1, XRN1, THRAP3,
PDE11A, PAH, PPP1R3G, ID2, ATF1, DEAF1, CLDN2, INO80E, RAP1GAP2, VTI1B, SLC18B1, SLC7A6OS, ADD1, CYTH3, ULK1, RB1, ZC3H14, GPSM3, ARHGAP4, LEMD2, ZCCHC17, AKAP5, DSCAM, ZC2HC1A, CNOT12,
NHS, SRRM2, S1PR1, AMPH, KNL1, PAPOLG, CFTR, ZNF79, FCHO2, ZFHX3, ARAP3, PRKAG2, BPTF, PARP8, H1-5, SETX, ZNHIT2, MAST2, PCM1, RNF2, CCAR1, VHL, GATA4, BRAF, CCNL1,
KLHDC4, PRRC2C, PFKFB3, BAZ1B, CKAP5, CHEK1, ZHX3, KIF1C, CAP1, ITCH, CHAF1A, KIF4A, SYT6, MAP7D1, PRM2, TRAFD1, ADRA1D, ZFP36L2, MAPK7, MAP4K1, HAUS8, SUPT5H, NOS1AP, DOCK4, MAPT,
MYOM1, PLEKHA1, NEMF, SLC30A6, TUBA3D, NOP2, RBMX, OSBPL5, PKP3, GRAMD1A, ERC2, USP28, KLF4, SIRT2, H2AC19, ARAF, SF1, BRD4, GABRB3, DNAJC11, GHRL, TTN, LRRFIP1, PDLIM4, TMC6,
GANAB, FAM53B, SPEN, PHACTR2, ANLN, CDC42BPB, MAP3K21, SYDE1, PHLDB2, PABIR1, CDC40, SMARCA2, SMN2, CD2AP, STXBP5, TOR1AIP1, HIP1R, FMNL3, PRRT3, ARHGAP17, NUTM1, FBXW7, TRA2A, DAB2, LPP,
RASSF4, MIDEAS, PPP1R1A, MAGED2, PIP5K1C, SUGP1, MLXIPL, GSTP1, CEP131, RIMS2, AKAP13, ABCD3, OCIAD1, RBSN, GTF3C2, MAP3K1, POLR1G, ZNF511, ATF7, RPS6KA4, ARHGEF16, IFI16, MARK2, SGTA, TBC1D2,
ATXN7L2, PRP4K, GRM7, YBX1, TMEM163, SVIL, PLCH1, CCPG1, CARHSP1, OSBPL7, PAK3, SH3BP1, DCP1A, ZGRF1, APC, FOXC2, C2CD3, STRN4, CHEK2, RPS3, KMT2B, TNS3, PHB1, TGIF1, PTPN12,
EIF4G1, FAM219A, SUCO, DOCK5, CENPK, BNC1, CDC27, CELSR3, CRIP2, ETS2, SH3RF3, MAST4, TBC1D10B, CTNND1, PPP1CA, EHBP1, H2AC13, SACK1B, FERMT3, DYNLRB1, EIF2AK2, HS1BP3, KCNK12, DAPK3, LRRC8A,
GIGYF1, NDRG3, RARA, ZNF511-PRAP1, ARHGEF11, MAP1S, RAB11FIP5, OPTN, JPT1, MCTP2, CYLD, PPP2R5D, USP36, TOR4A, CTTN, NSMCE4A, CASP9, NR2C1, SLK, PHACTR4, ZMYM2, DNAJC6, CFL1, EPS8L1, EEF1G,
CLK1, SRRM1, PRDM2, MYH6, SRSF2, DOK1, H2AC18, PDS5B, ZCCHC8, GPHN, CDC26, DOCK1, ERBB2, TPD52L2, MLPH, RPL14, BCR, SELL, NOLC1, PLEKHF1, FTSJ3, H2AC7, MACF1, MAP4, JCAD,
AGAP3, PIP5K1A, JPH1, MYG1, H1-3, ZNF318, CAMSAP3, TENT4A, SEMA6B, SRSF1, TESPA1, DNAJA4, H2AC12, TOGARAM1, TMEM201, ZFPM1, CCR1, BRD1, ZC3H11A, TRPC3, KTN1, RBBP8NL, ABR, MANEAL, RNPS1,
FASN, NOS3, KIF23, AGGF1, IRX5, SLC38A3, CEP97, TP53, HSPB1, LBR, SUPT16H, ITGB4, MAST1, H2AC16, NPDC1, PIN1, EVA1B, SSB, TUBA3C, CAMKK1, HMGN1, SUPT6H, PVRIG, RAF1, VIM,
SRCIN1, FHIP1B, GATA1, DDHD1, CDK13, PPP1R11, ARHGEF26, NR4A3, SIAH1, BUD13, LHX2, ZNF354A, PITPNC1, CORO1C, CCNE1, ARID4B, PXYLP1, CSNK1E, MEPCE, PHETA1, OGFR, SOX9, RANGAP1, P2RX3, LSR,
CEP57, H2AC17, MYO18A, CTPS1, ZFP91, TMEM131, TRPM7, KCNH2, SCAF11, DLGAP5, FXYD1, MVP, PTK2, ZNF106, CROCC, MSX2, ACD, INCENP, PPP2R5C, CREB1, ADD2, MTA1, BAIAP2L2, TWIST1, NFKB2,
SCRIB, MYO15B, NCKIPSD, BRD2, GRAMD1B, SENP2, EP300, PATL1, BAD, G3BP2, H2AC15, AKNA, IRS1, TPRN, MPP2, CCAR2, EPB41, ZC3H11B, RAP1GAP, MATR3, RBM12, SRSF10, PKN3, CABLES1, ALOX5,
FOXO1, FRMD4B, EFHD2, WDR62, WNK1, PRMT5, ZC3H3, PCNP, CCT6A, EIF4ENIF1, TACC3, LRP2, TUBA1B, USP20, METAP2, MPRIP, KMT2D, AMOTL1, SHKBP1, BICD1, NOP53, MICALL2, SPATA31H1, MPHOSPH9, KHDRBS1,
KCNJ1, SAMD4B, MYOF
